# KP1N

Organism: Homo sapiens
Source: Harmonizome dataset CCLE Cell Line Gene Mutation Profiles
Set type: cell line
Association: gene-cell line associations by mutation of gene in cell line
Measurement: gene mutation by hybrid capture sequencing

Human pancreatic cancer cell line, obtained from liver metastases of pancreatic tumors. (BRENDA Tissue and Enzyme Source Ontology, BTO_0003549)

Genes (68):
- EIF4E (eukaryotic translation initiation factor 4E)
- PDE4DIP (phosphodiesterase 4D interacting protein)
- ARFGEF1 (ARF guanine nucleotide exchange factor 1)
- AKAP12 (A-kinase anchoring protein 12)
- MAML3 (mastermind like transcriptional coactivator 3)
- MAP3K19 (mitogen-activated protein kinase kinase kinase 19)
- NIM1K (NIM1 serine/threonine protein kinase)
- NCOA3 (nuclear receptor coactivator 3)
- MSH3 (mutS homolog 3)
- STAR (steroidogenic acute regulatory protein)
- ETV1 (ETS variant transcription factor 1)
- MN1 (MN1 proto-oncogene, transcriptional regulator)
- BCR (BCR activator of RhoGEF and GTPase)
- MAP3K14 (mitogen-activated protein kinase kinase kinase 14)
- RGL3 (ral guanine nucleotide dissociation stimulator like 3)
- CEP43 (centrosomal protein 43)
- CARS1 (cysteinyl-tRNA synthetase 1)
- TRPS1 (transcriptional repressor GATA binding 1)
- PRKDC (protein kinase, DNA-activated, catalytic subunit)
- NCAM1 (neural cell adhesion molecule 1)
- SEPTIN9 (septin 9)
- TTN (titin)
- RIMS2 (regulating synaptic membrane exocytosis 2)
- BTG1 (BTG anti-proliferation factor 1)
- NCOA1 (nuclear receptor coactivator 1)
- ADAM17 (ADAM metallopeptidase domain 17)
- ABCC4 (ATP binding cassette subfamily C member 4 (PEL blood group))
- LRP1B (LDL receptor related protein 1B)
- NOVA1 (NOVA alternative splicing regulator 1)
- TRPM6 (transient receptor potential cation channel subfamily M member 6)
- PLD1 (phospholipase D1)
- PMS1 (PMS1 homolog 1, mismatch repair system component)
- MAP3K4 (mitogen-activated protein kinase kinase kinase 4)
- NR1H2 (nuclear receptor subfamily 1 group H member 2)
- AKAP9 (A-kinase anchoring protein 9)
- GUCY2C (guanylate cyclase 2C)
- ILK (integrin linked kinase)
- ROR1 (ROR family WNT receptor 1)
- KRAS (KRas proto-oncogene, GTPase)
- NOTCH4 (notch receptor 4)
- TRIM33 (tripartite motif containing 33)
- CSNK1G3 (casein kinase 1 gamma 3)
- TLK1 (tousled like kinase 1)
- NUAK2 (NUAK family kinase 2)
- RPS6KA5 (ribosomal protein S6 kinase A5)
- ITPR2 (inositol 1,4,5-trisphosphate receptor type 2)
- NEK3 (NIMA related kinase 3)
- CTNNA2 (catenin alpha 2)
- FES (FES proto-oncogene, tyrosine kinase)
- NFIA (nuclear factor I A)
- CLTCL1 (clathrin heavy chain like 1)
- MAP3K1 (mitogen-activated protein kinase kinase kinase 1)
- EEF1D (eukaryotic translation elongation factor 1 delta)
- PCDH15 (protocadherin related 15)
- RPTOR (regulatory associated protein of MTOR complex 1)
- ADAM28 (ADAM metallopeptidase domain 28)
- RECQL4 (RecQ like helicase 4)
- FLI1 (Fli-1 proto-oncogene, ETS transcription factor)
- STK31 (serine/threonine kinase 31)
- MTCL1 (microtubule crosslinking factor 1)
- MAP2K5 (mitogen-activated protein kinase kinase 5)
- CASTOR3P (CASTOR family member 3, pseudogene)
- AGAP2-AS1 (AGAP2 antisense RNA 1)
- CDK11B (cyclin dependent kinase 11B)
- VEGFC (vascular endothelial growth factor C)
- BMP4 (bone morphogenetic protein 4)
- NIN (ninein)
- GRIA3 (glutamate ionotropic receptor AMPA type subunit 3)
